Relations of Homo sapiens CNTN2 in MSigDB transcription factor motif sets, through Pathway Commons

CNTN2 has its expression controlled by EBF2; ESRRA; FOXM1; GTF2A1; GTF2A2; LEF1; MAZ; MEF2A; MEIS1; NFE2L1; PAX4; PCBP1; REPIN1; RORA; SF1; SP3; TCF12; TCF3; TFAP4; TFDP1; ZBTB18.